GO term: 1-phosphatidyl-1D-myo-inositol 3,5-bisphosphate metabolic process
Species: Mus musculus
Database: Gene Ontology annotations
Description: The chemical reactions and pathways involving 1-phosphatidyl-1D-myo-inositol 3,5-bisphosphate.
Identifier: GO:1903100
Synonyms: 1-phosphatidyl-1D-myo-inositol 3,5-bisphosphate metabolism
Parent terms: is a glycerophospholipid metabolic process
Aspect: biological process
Evidence codes: IBA biological aspect of ancestor; IDA direct assay; IEA electronic annotation; ISO sequence orthology

Genes annotated directly (3):
- Pikfyve (phosphoinositide kinase, FYVE type zinc finger containing): involved in, IDA PMID:11123925; IDA PMID:22621786; IBA; IEA; 1 more
- Fig4 (FIG4 phosphoinositide 5-phosphatase): involved in, IEA; ISO
- Vac14 (Vac14 homolog (S. cerevisiae)): involved in, IEA; ISO
